# CRELD2

Organism: Homo sapiens
Source: Harmonizome dataset Pathway Commons Protein-Protein Interactions
Set type: interacting protein
Association: protein-protein associations from low-throughput or high-throughput protein-protein interaction data
Measurement: association by data aggregation

cysteine-rich with EGF-like domains 2.  (NCBI Entrez Gene Database, 79174)

Genes (30):
CSNK2B MEST TAC1 NDUFB11 CHRNA4 NR1H2 CHRNB2 CDK5 SERPINH1 C8orf33 MAPK6 GADD45A RAC1 REG1B UBC TTR SMN2 FZD4 SUV39H1 IGF2 SRGN PIN1 PLK1 GSK3B DNAJB11
CDKN2A PLA2G2A CDKN1A TK1 RCC1

Link: http://www.ncbi.nlm.nih.gov/gene/79174
